Organism: Sus scrofa
Source: Gene Ontology annotations
Aspect: molecular function
Evidence codes: IBA biological aspect of ancestor; IEA electronic annotation

Genes annotated directly (6):
- DHRS9: enables, IBA; IEA
- AKR1C3 (aldo-keto reductase family 1 member C3): enables, IBA
- AKR1C2 (putative aldo-keto reductase family 1 member C2): enables, IBA
- HSD17B6: enables, IEA
- RDH5: enables, IEA
- AKR1C1 (aldo-keto reductase family 1, member C1): enables, IBA

GO term: androsterone dehydrogenase [NAD(P)+] activity
Catalysis of the reaction: NAD(P)+ + androsterone = NAD(P)H + H+ + 5-alpha-androstane-3,17-dione.
Identifier: GO:0047023
Parent terms: is a steroid dehydrogenase activity, acting on the CH-OH group of donors, NAD or NADP as acceptor
